potassium channel activity
Homo sapiens, Harmonizome dataset GO Molecular Function Annotations 2015

Catalysis of facilitated diffusion of a potassium ion (by an energy-independent process) involving passage through a transmembrane aqueous pore or channel without evidence for a carrier-mediated mechanism. (Gene Ontology, GO_0005267)

Link: http://amigo.geneontology.org/amigo/term/GO:0005267
Set type: molecular function

Genes (117):
KCNMB3, HTR3A, KCNC3, KCNA3, KCNMB2, KCNJ4, KCNS2, KCNIP1, KCNJ1, KCNJ6, KCNF1, AQP1, KCNMA1, KCNK17, KCNV1, KCNU1, CNGB1, KCNJ2, KCNA5, KCNN1, KCNIP2, KCNE2, KCNS3, KCNG2, KCNT2,
KCNA4, KCNK9, CCT8L2, KCND2, KCNH2, KCNJ12, KCNK3, KCNK6, CNGA1, KCNK16, KCNJ15, KCNA1, TRPM5, KCNC1, KCNG4, KCNA10, KCNE4, KCNE5, KCNMB4, KCNJ16, KCNK1, KCNN3, CNGA4, KCNK13, KCND3,
KCNK7, KCNQ4, TMEM38B, KCNS1, KCNE1, KCNK5, KCNC4, KCNK4, KCNK2, KCNN4, KCNAB3, TMEM38A, ABCC9, KCNJ11, KCNH4, KCNG3, FXYD4, KCNK18, KCNK10, KCNQ5, KCNIP3, PKD2L1, PKD2, KCNA7, KCNJ3,
HCN2, HPN, KCNK12, KCNV2, CNGB3, KCNJ9, KCNJ10, KCNH8, KCNH7, KCNH5, KCNT1, KCNMB1, KCNQ3, REST, KCNK15, KCNN2, KCNQ1, CNGA3, HCN1, KCNJ8, KCNAB2, KCNJ5, HCN3, KCNB2, KCNA2,
KCNA6, KCNQ2, KCNE3, MTMR6, KCNJ13, KCNH1, HCN4, KCNAB1, KCNH6, KCNIP4, KCNB1, KCNC2, CNGA2, KCND1, KCNJ14, KCNH3, KCNG1
